# RELB (RELB proto-oncogene, NF-kB subunit) (part 3 of 4)

Organism: Homo sapiens
Source: TFLink, small- and large-scale evidence

Targets, continued:
PLTP, CRELD1, S1PR4, CNN2, CCDC13, TMEM87B, BIRC3, OTUD7A, METTL18, RILPL2, RIF1, SEPTIN4, ZDHHC1, UCK2, FAM227B, MBLAC1, UPK3A, TFAM, DGKZ, RPL7L1, RPH3AL, NEURL3, PLCB1, BCL6, SRGN,
CRIPAK, SOWAHA, KRT8, CEP85, ZNF547, PPP1R16B, TPM4, APRT, ERICH6, CIART, SUGCT, LY6E, LAT, NHLRC4, PCDH9, TSACC, BRD3OS, TSC22D1, PON2, PDE6D, SMU1, SF1, NCOA1, IFNAR2, NR4A2,
PIWIL4, LBHD1, MTX2, POLR3GL, RNASE13, EFHB, CPNE4, ELF2, FAM133B, SLC38A2, DDX54, UBC, SRPRB, POMT2, IQSEC1, PIAS1, SIPA1L3, MTMR12, FAM107B, NUDT16, ARHGAP22, ZNF512B, ATP7A, CISD3, TMCO6,
TRMT6, TRIM16L, LRWD1, EFCAB7, ZNF562, LAMC1, CMTM6, ALCAM, TYW5, AP5S1, RGS6, AJUBA, GLUD1, CALCRL, CBFA2T3, BABAM1, ZMYND8, ERCC4, GPR35, FHOD1, SEL1L3, C8orf88, CLNS1A, FAM234B, ENTPD6,
THRA, SYNGR4, PRNP, EMG1, MYH8, AFF4, NANS, CRYBB2, DLEC1, DROSHA, SERHL2, CLPSL1, TAF8, VKORC1, ICE1, SRA1, MICOS10-NBL1, NPM3, BRWD1, PROSER1, APCDD1L, INVS, SDHAF4, RNASE8, TOP3A,
EFL1, TOP3B, KLHL12, TAS2R39, FAM171B, PNPLA4, C2orf15, NADSYN1, PHETA1, AGBL5, COL9A3, FLVCR2, DPH5, RPL38, INTS4, SLC16A14, TOGARAM1, NDUFS7, SENP6, PIK3R4, RAB11FIP3, KIF3A, ZNF71, OS9, PIP5KL1,
SLC68A1, CLK3, OSBPL5, CCDC9B, SELENOO, ELP2, TSLIG1, ZNRF3, B4GALT2, PEX39, ZNRF1, ABI3, AP3D1, SPATA1, EXOSC1, NDUFB5, LRRC14, TRIM49D1, CLK4, PPIL2, PCSK7, LAT2, MRPL49, MEF2A, KRTAP9-8,
TRGV3, ANLN, CLIC4, PREX2, DPF1, CYB5D1, PSMB6, IP6K2, IQUB, CEP104, HYKK, ZSCAN23, SDHAF3, TBCCD1, RBM43, SYNGR2, PRPF38B, JOSD1, SNX13, ATP6V1E1, HAGH, CA13, CBX6, IL15, C2orf81,
CA2, XPNPEP3, CALM3, ELL2, H2AC14, GLIS2, RPRD1A, PPP3R1, RPL28, HDGF, CNPY2, LPCAT1, DUSP14, CLCN6, PEX12, RAPGEF5, WWC1, CAAP1, STXBP3, KAT5, BCL2A1, KLC2, TBCEL, COA5, CCDC33,
ITGA9, PPP6R2, MYBL2, HDAC8, NDUFB1, NUCLEOLIN, UBE2D1, LRRC8E, MYO1G, MKLN1, JAML, TYSND1, CSPP1, YARS1, BHLHE22, UVSSA, C3orf70, NGLY1, THOC7, NFE2L2, LRPPRC, PADI4, PDE4A, ANKHD1-EIF4EBP3, ZNF800,
YPEL2, ASPH, TAF13, RNF123, CDC42EP3, GRHPR, SLC2A11, PEX5, TMEM60, RASA2, C1GALT1C1, HIF1A, ATP5PO, YRDC, HSPB6, MUS81, ZMAT2, PRRX1, SLC26A11, TNC, USP4, GTF3C1, SLC25A32, ITPR1, MROH6,
ABL1, SESN3, KCNH4, NRAS, EDC3, F8, TNS1, C3orf38, RNF25, PARD6A, POLR2H, HEATR5A, JUND, P3H3, CHCT1, TMEM192, HFE, SSB, APOLD1, SEC23B, AK2, ARSK, IRGM, DMXL2, ZKSCAN5,
MFSD6, MYL11, ARHGAP20, GREB1, HASPIN, SHPRH, HIBCH, SYTL3, LPAR5, ZNF609, ZC3H7B, NLRP2, AVPR1A, POLR2D, MGST3, RBBP7, TMCO4, CLEC20A, KMT2D, NKAP, PPP1R12A, ADSS2, AP3S1, CES2, MYD88,
ZNF77, AS3MT, ZNF599, LRRC37B, SBNO1, CRLF2, TVP23B, NECTIN1, NRXN3, CORO7, NT5C3B, ABCA5, CAMK1D, FRAT1, PDZD8, DNAAF4, VAC14, SOD2, ENKD1, FBH1, APEH, TMEM37, STK25, HINT2, TRIM31,
CLEC16A, TSPAN31, CIAO1, ETFDH, DEF6, C4orf46, MPP4, GZMK, DIO1, MEX3A, TANC1, BCS1L, MOK, ANKRD36, ZNF692, NDUFB9, AKAP8, TPST1, MAP3K11, IFT140, H2AC12, KLHL8, SERTAD3, PHTF2, CHIC2,
NAA16, CD226, ZRANB3, ARL6IP4, CRACR2A, INTS2, KRIT1, SMIM8, CYP2A7, NDUFV3, ATP5F1C, GPALPP1, POLR1F, TFCP2, POGZ, MRPL46, ATF4, YWHAQ, CLASRP, DYNLT4, BCL3, SLC25A29, CCDC146, VPS16, PIGU,
CAMKK1, SRCAP, KGD4, MPG, UIMC1, KCTD18, SPIB, NXPE2, JUP, YTHDC1, TWF2, STK17A, RWDD2B, UGGT2, MMP9, ALDH8A1, GLCE, TEAD4, RANBP1, GCNT3, NIPA2, PDIK1L, ALG10, SNAP47, SNAPC3,
MST1, DALRD3, MYO7A, DHRS1, ASCC2, ARC, IL21R, IAH1, TPP2, PSMD13, IGLV6-57, POLA1, NRP1, RPL14, BTBD3, CWC15, TKFC, GNB2, CRLF1, MMP11, TRAP1, CACNA1S, TRIB3, CCL17, SPATA2L,
ZNF76, LACC1, GRM4, HEY2, NBN, CLTA, ZNF444, BET1L, COX19, GCFC2, ARMC6, AP1S3, LILRA2, SS18, SNRPB2, CXXC1, RHOT1, LYPD5, EIF2S1, GOLT1B, DAZAP1, NFIX, ZFTA, FYRD1, COG8,
NASP, MAST2, PDCD7, PTPRG, SEC16B, DHRS12, NIT1, SMCHD1, PNRC2, FKBP3, HTR2A, ABCF1, TOX4, GNAS, CYREN, SANBR, FKBP4, STK11IP, PATL2, RSPRY1, DNAJA3, PLA2G4C, NUDT13, NONO, TOMM5,
ZNF658, MRPL40, SEC23IP, ID3, VDAC3, PM20D2, UBA2, CTNND2, RALY, WDR5, EMX2, RTCB, KCNK10, CYP4Z1, AP4M1, ITCH, GTF3C3, ATXN1, SLC16A13, LRRC41, RIOX2, ARMC7, MRPL51, NIF3L1, KDM5A,
GPX1, FGGY, ZNF862, BTRC, PSENEN, SPTLC1, CKAP2L, SPCS3, DDX41, PSD4, PARVB, TMEM245, BCL9L, IGLV2-8, DNAJC16, PDE8B, MOCS2, CHCHD5, TLCD1, PER2, LTO1, GSDME, IFRD1, TENM3, COMT,
FOS, RHOQ, LTAP1, UBE2L3, PLEKHA6, PIGF, GIPC1, PGAP2, ADGRB2, SNAP25, STN1, IFI27L1, CHD6, HIF1AN, SMARCD2, TBC1D19, ARPC2, POLR3G, NPAS4, SH3BP5, NUP188, ZBTB7B, CAPZB, GGACT, NUP54,
ARHGEF10L, SLC25A53, JAG2, POM121, PMVK, SPNS3, BCR, BCL2L2, KCND2, RAD54L2, TM9SF4, FSAF1, H2AC11, RASGRP2, MBD4, ABLIM1, IGFBP7, DLX2, PPFIA3, PRKAG2, SPEN, PTRH2, URI1, EXOSC3, ELOVL5,
EIF4B, SMO, ARFGEF2, CRY2, ZBTB10, MARK2, TMEM41A, LIPE, FTSJ3, TMEM256-PLSCR3, C6orf141, PDS5A, SRRM5, SECISBP2L, ANKRD2, KIF26B, MAP2K4, ZNF638, RCL1, GPD1, NCEH1, BBS12, SPATA4, SMPD3, CLUH,
SMIM13, LLPH, CZIB, RNF157, TIPIN, EEF1AKMT4, CFAP96, HYCC2, XRCC2, ZBTB8A, PEDS1, NQO1, FBXW11, SETD6, MBTD1, B3GNT6, ATP6V1G1, IZUMO1, TMEM254, NPB, ARPC5L, USP43, BRCC3, ZNF669, ACOT7,
CLN5, MORC2, STC2, CWC27, B9D1, ENDOG, SDC4, TSC22D2, NEUROG3, ZNF219, NLK, H1-10, MNAT1, RAET1L, LAGE3, NBPF11, EVI5, FBXO6, GCA, COPS5, RANBP2, MRPL50, CDKL5, MORF4L2, GRB10,
ASB10, MAP3K5, MICB, RNF13, WASF2, NCAM2, ACSL3, GARS1, CCDC85B, ABTB1, PABIR3, SELL, APLF, WFDC5, LST1, SMG8, ASXL1, SRGAP3, MCM7, IFITM1, ZNF792, BBLN, LANCL2, MZF1, TSPAN19,
PPIP5K2, PLPP1, MAP1LC3B, NUTF2, ENC1, ITGAE, FSCN2, NOD2, IFT70A, MMP15, RPL19, ZSCAN2, ZNF140, NEK11, CKLF-CMTM1, SNX25, E2F3, UBL3, GBP4, RGS1, SLC71A1, ABI2, ZNF607, KANK1, NDUFB10,
GCK, STK35, ZNF263, FAAH2, WDR36, DOK2, SOX7, GLS, DCST2, MORF4L1, RELT, DDN, ZNF593, ZCCHC2, ZZZ3, SLC12A4, SELENOH, FBXW2, TUSC2, SYTL1, ABHD4, LRRC39, DYNLRB1, CUL2, PRCP,
TYW1B, TMEM223, TPK1, CYP7B1, FAM120C, MSC, SMG5, SLC6A12, KAT14, ARHGEF9, BPNT1, ARMC1, NLRX1, SIGIRR, RNF5, ITGA5, NUPR1, FAM114A1, ESAM, NABP1, RPL29, DCXR, RBAK, ATOX1, ZNF232,
ALPL, PCDHGA12, TRA2B, PIERCE2, ABHD3, ZDHHC15, DBNDD1, EMC2, NR1H2, MRPS17, MIGA2, TAOK3, RPUSD3, RNF166, TYW1, VWA5B1, NME7, USP19, SHMT2, ZNF273, PPIE, EIPR1, MNDA, MAFF, VPS37D,
FEZ1, TRAJ7, LRRFIP1, ZBTB41, CMC1, RPS28, FBXO5, PEX3, DRC11L, SREK1, DLG2, SEMA3B, GLIPR1L1, WNT2B, POLR1H, CRYBA2, SIRT4, DCAF17, RBMS2, TMEM9B, CDK9, MAGEB1, ERLEC1, DNAJC25, FAM117A,
CCDC106, NOP9, RHOH, STAC3, UBAP2L, LOC102723971, COP1, SCAP, ADAMTS20, CCDC42, NAB2, DDX18, C19orf48P, GALNT2, COPS7B, MIEF1, CD9, DNAJB2, ADIPOR1, RREB1, TTLL1, LSM5, FLYWCH2, TRIM16, HACD2,
ANAPC15, IFT56, MTCP1, SNRNP35, CHI3L2, STRN3, HNRNPR, WDPCP, SYT8, NPAT, CGRRF1, SP110, HDLBP, MAP3K3, SNRNP27, CLIP1, SCNN1G, RAB39A, EVI5L, RABL3, HNRNPM, PARP10, RPS6KB1, SLIRP, KIAA0040,
MPLKIP, SERINC3, ALYREF, FOXRED1, ZNF772, ADAT2, C16orf86, TRIQK, VPS25, ACACA, ST6GAL1, STARD6, EXOG, SPRY4, STAT6, CCNE1, PTK2, PHKB, SPATA24, ZNF432, RYR2, ZNF460, MYL12B, PABPC4, HCN3,
EIF4E2, COLGALT1, LURAP1, NAPB, BRME1, B9D2, THTPA, WBP1, DMWD, NOL4L, NWD1, MCPH1, TRAPPC9, LILRB4, PRR18, GPR146, NIM1K, WNT1, CTRB2, TBC1D7, WARS2, PDE12, ICAM3, RNF24, SDHA,
CAPG, OAS2, ATP6V1C1, TBC1D22B, TTC9, MAVS, EBAG9, ARNT2, ZFR, TSPAN1, BCL2L12, SLC25A43, RC3H2, BDP1, SLC31A1, PIGZ, MKNK1, FEM1A, TOPBP1, KIF3C, RICTOR, TAF11, PLAAT4, KIF18A, MED17,
PHACTR1, TRPC4AP, SETD1B, PTBP2, PTGER4, AIRIM, ADCY6, MDN1, MRM1, UTP23, MSANTD4, TAX1BP3, NR2C2, RAD54B, EMSY, FAM24B, CEP120, LRRC49, CLCN4, VCPIP1, DTNA, OSM, ECH1, PSME2, CAPN10,
DNASE1L3, RPS6KA1, ENDOU, POLR1C, PPIL6, LPCAT4, ZNF443, KLF16, COG2, RPN1, ZNF280C, TSNAX-DISC1, EML6, PI16, ITGA4, MED10, KANSL1, NEXN, BEND6, IRF8, PIP4K2B, RPS10-NUDT3, FAM117B, ARHGAP1, KLF11,
ARHGEF1, TNFAIP3, SLC60A1, CHAF1A, UBE3D, UBE3B, TMCC2, ANXA5, NISCH, TMEM237, GNPDA1, TMBIM4, ZNF660, ZNF227, PLD2, AQP11, RAB33B, MCCC2, ATOSB, TPD52, HLA-DPA1, ZNF394, CACHD1, SSRP1, EOMES,
ZC3H12A, MNS1, COMMD10, ZNF484, PLPP3, SCRN2, SCARB1, DSTYK, CHID1, PNKP, CDK14, RBM33, TMEM150A, MRPL13, TAPBP, GORASP2, MYO1D, CLN6, TMEM156, PDK3, ANAPC2, RGS12, KIN, ACAD11, GAS6,
EIF4G3, DRAM1, PCDH17, CD320, RFT1, XRCC5, YTHDF3, RNASEH2C, RPLP2, SERPINE2, GPHRB, CMA1, GOLGA7, MCF2L2, SIRT6, ATF1, USP54, HOMER2, PRRC2A, P2RY12, DDX10, NPHP1, NAPSA, METTL17, ITSN2,
PITPNM3, NDUFAF3, HELB, RGMA, HMGXB4, TRIP10, CXCR6, DTWD1, INTS13, DHFR2, SHC1, DNAJC27, HSPG2, SLITRK4, HBS1L, ANKRD13D, SYNE1, CUTA, LHX2, SAMHD1, ZNF684, RAD1, ATP5F1D, KIF11, RAPGEF3,
CCR10, FGFR1OP2, FERMT2, RAB30, TAMM41, GPHRA, DPP9, FASTKD4, DIPK1A, SEL1L, GLIPR1, REXO1, ZNF2, FKBP8, ATF2, APOM, TRIM22, ZNF341, DDX46, WASF1, STOML2, PDCD6IP, RPIA, SUN2, PDCD2L,
CCDC7, NRL, ABHD16A, BPHL, ABHD17A, H2BC5, H2AC6, RSPH14, TDRD3, SPAG7, NDUFS8, UBE2F, WEE1, HDAC11, SZRD1, GNS, RND3, PLEKHM1, KRT2, LACTB2, MRM3, DAP3, CASTOR1, HLA-B, KANSL3,
CSNK1D, CD79B, VANGL2, ABHD14B, TNFSF13, GMFG, MGAT4B, MON1A, KPNB1, PABPN1, XRCC6, ATP5MK, RAB38, PLA2G15, TTC5, ANKRD40, GALNT4, IDE, LDAH, SIK2, EAF2, TBC1D15, C8orf34, ZNF48, PSMF1,
PPP1R21, GSTM2, PSMD1, BLOC1S3, TRPT1, ATXN1L, TXLNB, GRK6, NEDD4L, PXN, CDHR3, MAP3K10, CD63, TAF5L, E2F5, TMPRSS12, ZFAT, RFX3, PRDM8, FCRL6, NUP85, YKT6, ATP5MF-PTCD1, DNAJC1, TRGV1,
WDR31, PTGR2, STIM1, ZFP36L2, ALG5, URB1, PRPF19, EIF4A1, NPL, GTF2A2, PPIL3, MTFR1L, TNFRSF10C, ZSWIM8, ANGPTL6, HLA-F, TACC3, CLCN5, GABRG3, TIMM29, EMC9, TCIRG1, SWI5, FANK1, RAP1GDS1,
SHISA5, CENPB, RTL8A, TCERG1, RAB10, HTD2, COG4, TEX46, PXK, GCNT2, NHP2, HS2ST1, FSD1L, SERPINB8, STX11, KCNJ16, PEX16, ASAH1, HAPLN1, BZW1, TBX6, HORMAD2, VSTM5, IL1RAP, PIN1,
PAAF1, TAF9, RGS9BP, PPCS, FLNA, NIPBL, INKA1, PHF12, ANKRD39, SMARCAD1, DEF8, FBF1, NBPF26, RSPH1, FBXO16, RPL37, RNF11, ATG7, NAA30, CYB5R3, NUDCD1, HHAT, REEP6, RETREG3, HAUS7,
TRPC1, LYST, ABCC5, PPP1R3F, DUSP2, JMJD4, SLC49A4, POGK, ZNF66, LAMB3, MPO, TGIF2, MRPS18B, METTL2A, INPP5E, ZSWIM4, PDE4D, KLHL7, ZNF841, MRPL57, SLC25A5, FOXF1, NMNAT3, BAG6, SENP5,
NSUN3, MRPS25, ZNF623, SAFB2, SHD, MCEE, MTFP1, XPO1, ENO3, TRIM11, CEP192, KIAA0586, PRRT2, QARS1, PLD3, IRGQ, CENPU, GUCD1, NDUFB11, CDC26, ZUP1, S100A14, TMEM33, STXBP2, GADD45B,
PDZD9, CD274, MIDEAS, BABAM2, TBC1D4, SLC25A6, DGLUCY, MRPL43, CDK2AP2, PPME1, KCNJ5-AS1, NPR1, SELENOM, EFHD2, CYFIP2, PALMD, CKAP4, SIPA1, TRAF3IP3, UBE2D4, TPST2, GFM1, UQCC4, ATP2A1, RMDN1,
SFMBT1, RBBP4, COQ2, PHLPP1, TLR6, ZFP2, FOSL1, LRTM1, CATSPERZ, ZNF28, METTL2B, RAB42, RAB2A, PRDX1, CAMK4, HBP1, PRKAB2, SPATA2, GORASP1, PLCD3, BCLAF1, PECAM1, PARP6, LNX1, CIZ1,
ZNF501, CGAS, C6orf89, MBOAT2, SUCO, TNRC6A, SLC51B, COL7A1, EPHB6, ZNF436, PAICS, R3HCC1L, SEC16A, EIF2B5, PPARA, TRAPPC11, HRAS, SYNPO, MTX3, CFAP54, MBIP, RNF185, KCNMB4, SLC35F3, TAF4,
RHOC, SPMAP2, ZNF747, MARF1, LENG8, RANBP6, UMAD1, OSBPL11, ANXA3, PAH, CFAP77, DYNLL1, NF1, RPL9, ARL6IP6, DENND2B, TOM1, ANXA2, SAP30, MTIF3, TXNDC17, NAPA, MPRIP, ZG16B, RTCA,
AHCY, KCTD3, ATP2B1, PIGV, NSG2, GSAP, ENTPD7, NFASC, ESPL1, KLF7, APLP2, CFAP45, FBXO11, LRRC74B, CYB5A, DNLZ, ANKS1B, SCAMP2, CFAP418, PANK3, ZBTB7A, VPS36, RPL10A, GEMIN7, MFAP3,
YAE1, FCHO2, REPIN1, NDUFC1, TMEM141, ECE2, HDHD2, THOC3, CYB5B, TRAJ23, CBFA2T2, ZNF813, PIK3CA, RNASE6, PURB, PALS1, SETX, GALK2, UBE2F-SCLY, QSOX1, LRRC73, ITGAV, YY1, TCOF1, COL17A1,
BICRAL, DUSP4, HELZ2, NME2, GATC, WDR33, GOLGA8B, SEMA4C, TMEM187, WDFY4, GOLGB1, SLFN13, RTF1, SIVA1, TRAJ31, DGKI, GPBP1, DAND5, CBX5, F3, ZNF814, NRTN, MFNG, NXF1, NFATC2IP,
ACAT2, ZNF527, PKN2, TIAM1, COG7, TTC16, GPER1, ENKUR, ABCF3, KCTD5, RAB5B, ADGRD1, IRS1, RPL41, ATP23, ATPSCKMT, NR2F6, ZNF181, GLB1L, CFAP68, ASCC1, PEX1, FBXW7, TRIM34, HDAC1,
ACSL1, DLL4, ING4, VARS1, SKIL, NEDD1, LZTS2, NUF2, DMD, NDUFS1, CTDSP2, ETFA, GSTZ1, TNFRSF10A, C17orf100, SUSD6, NECAB3, RRAGC, LRBA, DACT3, ANTKMT, ATCAY, GRIN2A, B3GLCT, MIPEP,
REEP5, TFPT, PYDC1, MRNIP, DIPK2A, TMEM231, UCKL1, ZP3, ASB13, LPAR2, ATP11A, MAPK8, CHST2, ABHD17C, VPS13D, NDUFB7, ZNF354A, ANKMY2, FOXP4, GBP6, KAT6B, MDH1B, DGKG, ANKRD24, COPRS,
LILRA4, ITGB6, STAP1, MLX, PSMB10, ZNF875, PGM5, GNA15, SLC5A3, BEX3, SLC60A2, LEKR1, FBXL12, ZNG1A, CDIN1, KLHDC10, AP1G2, PCNX2, TUBE1, UBR7, RILPL1, SHFL, ATP5MC3, AFF3, NHSL1,
MRPL54, NXPH2, CYP1A1, G0S2, POLR2C, EPOP, DNAJB12, SLK, CNP, CYP39A1, SORL1, TEDC1, EIF3G, RALGAPB, SLC35E1, CDC27, PSMD12, HOMER1, SFI1, PPIF, MRPS5, MAN2C1, CTTNBP2NL, SLC2A1, CDNF,
CSF2RA, SRSF7, FLI1, NFATC1, RABEP2, SPATA31E1, DIS3, CCDC191, PPP1R37, ZSWIM9, MMP25, TAC1, TNIP2, ITPK1, AIMP1, THEM4, EEIG2, LRIG3, PHF11, ESR2, COLQ, NR2C2AP, COQ3, CTBS, DTYMK,
PIM1, ADCK5, MPEG1, ACSM1, CDCA3, MOSPD1, R3HDM4, LSM14A, GRAMD4, PSMD14, AKAP11, USP15, MRPL19, PPP1R7, SIKE1, EIF3K, ST3GAL4, DKC1, MSH6, PSMG4, SRSF11, BRSK2, USP32, RAB32, SPIRE1,
PALLD, PTK2B, SPPL2A, SUSD4, ZSCAN5A, ABCF2, TBPL1, PHYKPL, BMAL1, PPP1R3D, PFN1, APIP, ULK3, PLPP5, SCARF1, PRR5L, UQCRB, GPATCH2L, MNT, FANCB, LCN10, SPATA17, CYP4F22, IRAK2, STRN,
GABARAPL2, CRIP2, PHF3, PIH1D2, SVOPL, CHTF18, TNFRSF17, DENND11, CTIF, MRPL58, SHB, NCOA3, MSH3, VAMP1, SPC25, ATP13A2, PPM1G, MAP4K4, GPI, AP2S1, DUSP26, SBNO2, MINDY2, TESK1, DCPH1,
AMMECR1, UQCC3, MDK, CSNK1G1, SGSM2, PECR, UHRF1, PBK, TSLIG3B, SFMBT2, PHKG2, ADGRE3, VPS4A, KPNA6, TTC1, NIPSNAP1, PLEKHG7, IL1R2, EBF2, NT5DC2, CHRAC1, ARPC4-TTLL3, LDLRAD4, RING1, CPAMD8,
OXNAD1, TET3, STAM, ARFGAP3, GABBR2, KLHL42, KLF3, GPAT4, IQCF2, BAX, TARBP1, ARPC1A, EPSTI1, CCDC28A-AS1, CD96, UBE2K, KCTD2, MED19, CAMSAP2, PDE5A, CYP27A1, ESM1, AGPAT5, SEPTIN7, SLC2A4,
NFYB, NLGN2, RPS21, HCFC1R1, INPP5A, EMD, CCDC88C, HMSD, MARCHF6, ZNF654, CMTM3, PRND, SNRPF, RAD51, ST20, INO80B-WBP1, DET1, DEPDC5, TBC1D16, SNAPIN, SMAP1, TIMM10B, POLR3E, CNGB3, PLAGL1,
H2BC17, PTK6, CKLF, ANKUB1, ADAMTSL5, TRPM7, TSPO, ZNF668, CCNA2, GPSM3, ASPHD1, VPS33B, AP1G1, RUVBL1, PNOC, SLC75A1, RAP1A, ATF5, DDI2, GHDC, PEX6, PRR11, SERP2, GOLPH3L, ARPP19,
TMEM14B, DDX17, SCN10A, C1QTNF1, ZCCHC4, NINJ2, GEMIN5, KIF9, PLA2G6, PHRF1, FBXO36, OTUD6B, ADCY7, TADA3, NSMCE4A, DTX1, KRI1, RPS27L, CCRL2, LIG4, TSPAN18, THBS3, WRN, COQ10B, AKR1A1,
LYPLA2, TRAV26-1, PDPR, BCL11A, ZNF346, FKBP1A, ARHGAP33, PLAC8, TCEAL1, VPS26C, CREM, GLYR1, CCL3L1, BIVM, DGAT2, FKBP5, FBXL17, DNAJC21, RERE, PCCB, ACBD3, UBE3A, TARS1, TPPP2, KRTAP9-3,
RPRM, ATIC, TRIM36, A1BG, LRCH4, HELQ, PNRC1, VWA8, EIF1AX, MARS1, ACAA2, PPP1R11, CYLD, LRSAM1, H2BC3, WFDC2, RASAL3, FGL1, SLC25A40, PITPNM2, NAGPA, PRPF40A, SLC7A6OS, CPEB1, APTX,
CCDC71, ACTA2, SLC7A7, MIA3, ASNSD1, CDK11B, RFWD3, LARP7, IL18R1, YWHAG, ESRRA, MRPL17, LCK, PRKAA1, RSBN1, RNF10, NUDT17, EDEM3, NIBAN3, C8orf82, SMCO4, RUFY4, AK6, OSBPL2, ANKRD33B,
SLC10A7, DPP8, FZD9, FCMR, PP2D1, TMEM63C, AZI2, ESCO2, ZNF417, ZBTB38, FEM1C, DOLPP1, STK33, C2CD3, ZPBP2, PIM3, LEMD2, PHYH, UQCRC1, FBXO9, SLC27A5, NUP205, TMEM169, ERP29, CSDE1,
RNF19A, TMEM214, NUDCD3, GOLGA8A, ATP6V0A1, MAD2L2, TRIM32, SGPL1, KIF1A, SOCS5, CEMP1, MAPK4, TFEB, DNAJC19, KIAA0930, CARMIL2, SPRYD7, SLC25A26, MED16, ZSCAN31, MDFIC, RSRC2, OSBP2, NFIB, STPG2,
ZW10, PPCDC, PRUNE1, GDAP1, TULP2, LONP2, HERC5, HERC1, TFDP1, STOX1, PRPF31, FRMD4B, CELF2, ALOX12B, ATF7IP, ZNF761, MKNK2, C1orf167, ARHGEF11, DHPS, CTSD, PRDM2, ZNF587, STAT5B, KCNQ5,
NDUFA7, PKIA, CST5, PERM1, RAC2, CCZ1, COPZ1, RUNDC3A, COL22A1, DNHD1, CCER2, LTBR, NPTN, LAMTOR1, NREP, PLA1A, TAF5, CD6, SNIP1, RPL10, KDM6B, ZBTB22, TRAPPC14, AKAP10, LAMA3,
RIOK3, PRSS16, NBPF1, ZNF827, RPS16, EMILIN2, PAN3, NUFIP2, MRPL55, KDSR, SLC43A3, DPY19L1, C2orf69, POLR3D, TSEN15, CREBRF, LONP1, TIMM21, WDR6, EXOSC5, PEX26, SOCS4, ATPAF2, MCTS1, IMP3,
SPTAN1, OR5B12, NDFIP2, TCF7L2, METTL26, PNISR, XAB2, PLAGL2, PSME3IP1, TMEM158, UBE2T, FCGRT, KIF4A, CFAP20DC, SOCS2, RBBP6, GUF1, SLC35B2, ZNF581, TRAJ28, LDHA, PSMB7, ALDH9A1, WSB2, GRAMD1A,
NIN, RPL13A, ESRP2, ZNF81, JDP2, PLEKHB2, ATP6V0C, LAMTOR3, DLX4, SLC8B1, B4GALT6, ERAP1, FBXO7, RHNO1, SMC6, TRIP6, SAR1B, TMEM114, PAPSS2, PRPF39, PCBP2, RASSF2, TIGD7, VAMP4, R3HDM1,
PLEKHM3, CELA2B, TSHZ2, EIF3A, CALR3, NEMP1, STUB1, INCA1, TBC1D8, SKAP1, GSTA4, AMBRA1, DYNC1LI1, TCEA1, CORO1A, LMNA, SUPT3H, TBC1D22A, SH3BP2, RBM19, ACTR10, EIF6, GSTO1, MAFA, CPEB4,
ERICH3, SLC1A3, C19orf73, LRFN4, KLC4, STRADA, MICALL1, BLK, COPG1, ZNF382, NUP93, TMEM217, ARHGAP31, WASHC4, PLEKHB1, SEC23A, WDCP, CKB, EXOC5, ZBED5, TACC1, SEC61A1, PRRG4, SLC4A5, PIK3R5,
KLHDC8B, MPHOSPH9, VWA7, PFKFB4, LCP2, KCNQ2, LRRC23, SERF2, ZFP42, MT-ATP8, C6orf52, CHCHD4, EBNA1BP2, RPL39, SMYD5, CNTN2, MCAM, SRSF2, ALOX5AP, STRN4, TAPBPL, INPP5B, MAPK11, SLC4A4, MCM3AP,
ERGIC1, IVL, CNIH4, CERT1, RACK1, KBTBD6, INSRR, PPFIBP1, CTDSP1, IPO9, TAMALIN, IRF2, SSBP1, TOMM70, FAM90A1, RCCD1, CBX1, LYSMD3, TMEM238, UBE2B, RPL22L1, LIAS, STXBP5, TIGD1, PLD1,
TPGS1, LXN, LYRM2, CCR7, NUCB2, APPBP2, PRKDC, CD81, PLEKHS1, RBM7, RHPN2, PRKCB, RNF43, RRP9, KLF13, CSTF1, PNPLA2, CHEK2, SUPT16H, EME1, USP5, FANCG, ELMO2, PPTC7, NRIP1,
CMPK2, HACL1, DMAP1, AKT3, COMMD6, SALL2, EPC1, PLCD1, JPH4, CLTCL1, ADAR, ST6GALNAC6, ZNF771, TMEM88, CBLN3, OBI1, RPL35, GPR162, COX7A2L, EAF1, GAB3, SAMSN1, FRMPD3, ISCA2, MIB1,
STOML1, GNL1, PDE4C, BRAF, NOL8, AKT1, FNDC11, PACS2, MS4A15, MED15, RACGAP1, LIG1, TACR2, MAML1, ZKSCAN3, MYO19, CDK5RAP1, METTL9, MRPS33, CLSPN, GSTO2, PDHX, ZFP91, SLC30A5, CACNA1D,
WDR45, COPS7A, GPR137, DUSP23, TM9SF2, CDK4, CDC45, SH2B1, GPR148, MYO3B, RANBP17, RPS23, RPL32, IGF1R, WDR26, RB1CC1, CPNE6, UBXN1, CD2BP2, PARD6B, DEPDC4, SPG11, MTO1, ERCC2, MZB1,
KDM2B, ERCC6, CBX3, POLD3, MYG1, RXFP2, VASH1, CDC42BPB, DTX2, CEP20, SPSB1, PPIG, XPC, ODC1, NDUFAF2, WDR90, RAP1B, ABITRAM, GEMIN4, SRC, CCL15-CCL14, METTL21A, RRN3, CASTOR2, PRICKLE2,
ST7L, LRRC8A, ATG16L2, PSME4, CENPS-CORT, IRF9, IZUMO4, ORAI1, TK1, GOSR1, SNW1, ITGA1, ALS2, DHX9, OGDH, CHST7, GLE1, CHURC1, MNMIP1, HOXD10, RAB8B, SLC16A1, ZNF524, ZNF525, AMDHD1,
ATG5, TMEM79, CREBBP, BANP, RFX2, FXN, SAA2, CCNG1, SUB1, DGKB, PSMA2, TMEM64, FIZ1, ERMP1, ZNF622, HNRNPD, SLC66A3, RBIS, ZC3H13, MLLT1, LCORL, GLO1, ARHGAP4, GPR19, C5orf15,
BORCS7, DMXL1, ZC2HC1C, C21orf58, PDSS1, ANKS6, MGAT4A, CCDC137, TMEM235, UBAC2, AMER1, MRPL48, PTGFRN, PSD3, ZMAT3, ZNF878, DPYS, BFAR, POU6F2, NUDT19, CIB2, RNASET2, SNRPA, CIDEC, TMEM250,
FILIP1, B3GNT7, PHC3, TMEM123, FADD, PURG, ALG12, ARMC5, POGLUT3, NXT2, CFAP184, CCL5, TRIM4, LZTS3, IRF4, GADD45GIP1, BRD3, ACAD9, POLE, ANKRD13C-DT, NUDT15, MAPKAPK5, RPL11, ANKRD46, ZNF408,
HAVCR2, MAP2K2, MTX1, SMIM30, CCT4, ATP6V0E2, DNASE1, TMEM267, DCAF8, EPS15L1, CCDC66, PRKACG, RNASEK, EPN1, TFB2M, KIAA0319, NT5DC4, SARNP, ACBD5, LGALS14, ULK2, CALCOCO2, ACOT13, NOPCHAP1, UST,
P2RY11, LILRA1, FBXO38, TMEM129, FAM186B, ACAP3, EMP3, UQCRC2, GALNT10, PPP1CB, DTX3L, SPRR2D, UBE2E3, CELF1, SPATA20, APP, MED9, UBE2E1, PRDX4, AASDH, RPL26L1, HLA-DRA, DYRK1B, C3orf62, GATAD2A,
SPATA7, DGKQ, SAMTOR, SLTM, EIF4EBP3, RAB6D, VAV2, UROS, PPP1R12B, NGRN, COA7, SLC37A1, GPHN, EXOSC9, ROBO3, GARRE1, FMN1, TGS1, RHOB, ATG2A, SLC35B1, BLVRB, KRTDAP, GCC2, PSTPIP1,
DR1, SENP7, CCDC163, OTUD7B, AIDA, TNFRSF18, SYCE3, ALPK1, MBNL1, ZSCAN22, RPL39L, ZNF138, PDGFRA, RPL3, AURKB, C10orf143, NUDT16L1, ZNF541, RPL34, MEPCE, IFIH1, ANKAR, SYT7, PRR7, RPRD2,
RUFY1, LRP6, EML5, NKAIN2, USP48, A2M, FBXO30, CXCL10, MTCH1, ZNF285, CCDC85C, MBLAC2, CAMK2G, SLC16A3, PANK1, PAPOLG, ARHGAP24, UBE2O, CYTH4, TNFRSF9, MYO1F, GDF11, SEPTIN6, LMO4, TLK2,
WDR20, GPAT3, EFNA4, NDUFB8, GDI2, ZNF268, HACD4, SND1, GDF9, SNAI1, SMIM5, PIGK, METTL8, ECHDC2, GTF2H2C, ACOT4, SAPCD2, FAM220A, PADI1, SORBS1, CPS1, ANXA11, PKIG, CHD8, CD28,
SRSF5, SEC13, PINK1, FAM53A, ZSCAN26, NUCKS1, AGO1, PDLIM7, CYB5R1, FCRL3, MEMO1, TPM2, VMA22, SART1, MIEF2, NAA25, SCFD2, CIRBP, ZNF134, KRR1, AHNAK, MS4A1, RAPGEF2, CCNE2, LYPLAL1,
GTPBP10, TRIB2, ZNF706, ZNF496, NPC2, GET3, NUP214, ZNF142, RBKS, PCDHGA11, IVD, EHBP1L1, SPHK2, COMMD3, TNRC6B, OXSR1, LHCGR, BRI3, THAP9, SH2D6, VMP1, MTA2, ECI1, ZNF25, GPX4,
HSBP1L1, ZNF629, RGS3, TSR3, GABBR1, C4orf36, ZNF740, NELFCD, ATF6B, MGAT5, POLG2, TST, COX7C, HECTD3, PABPC1, CNBD2, FAM228B, ZNF473, SDCCAG8, PCNX3, GALNT6, MIF, MBOAT7, MUC17, BAD,
ARSG, TCF4, THEM6, VSTM2B, PAQR3, SLC6A4, MC3R, USP40, ADAM10, UNC5A, TSR2, MTUS2, NAPEPLD, KMO, ZCCHC10, PPP2R2D, SKI, ATF7IP2, FAM53B, FAM20C, PCSK4, ST3GAL1, ATXN7L3B, ANKRD36C, ITGAD,
ACTL6A, CD83, ADGRG2, FGF5, ZNF674, CCNL1, AANAT, FERMT3, LSM4, TAF2, SFTPA1, VPS37B, ZNF7, CEP63, ZNF526, C11orf52, TENT5A, BOD1L1, CDC20, CENPS, PSMD8, PTPRJ, CFDP1, STEAP2, NACA,
RBBP8, SUMO3, RGP1, XIAP, CREB1, CTH, ZNF143, PLA2G4D, SLC9A5, RCOR1, CBLB, GET4, RUSF1, RILP, GH1, BTF3, DDX51, ZNF791, CYSRT1, UBALD2, PAOX, GLS2, TMX3, TPX2, JMJD1C,
INSIG2, PRR4, AKIRIN2, ELK3, USP30, NECAP1, ZDHHC4, LAMA2, TMEM248, DIP2A, HSPA6, BPNT2, PDE7A, GP1BB, POP5, EDF1, TIMM8B, PSMD2, COQ10A, HMGN1, ZNF225, N4BP3, VPS37C, LRRK1, ATF3,
PHF13, GVQW3, LIPM, LRRFIP2, MAMSTR, MRPL21, CLOCK, LAMTOR5, GGNBP2, DCAF11, LOC730098, OCIAD2, ARMCX4, PEAK3, LOXL3, USP22, ZFP82, TNFRSF13B, NCF2, ZNF317, SUOX, ANKRA2, LHFPL2, FBXW5, NFU1,
EID2, ABCD3, CCNH, KLHL26, MARK4, PPT2, GNG5, KLHL6, MYO5B, STK4, IFT46, HDHD3, AGK, ABCA4, COL18A1, ZNF212, RASGRP4, PHF7, MAP3K7, UMPS, PIGW, NUDT18, VSIG10L, PPIA, SUCLA2,
LEF1, SPNS2, DCP1B, ARNT, MBTPS2, NANOS3, YIPF2, AIM2, RAB6A, UBASH3A, ACOX1, CEP78, PHACTR4, ARHGAP45, ZNF256, HEMK1, RMI2, MTMR2, TYW3, SCO1, PCSK1, PRSS53, FAM8A1, PBX3, AKR1D1
